Organism: Gallus gallus
Source: Gene Ontology annotations
Aspect: biological process
Evidence codes: IBA biological aspect of ancestor

Genes annotated directly (1):
- NES (nestin): involved in, IBA

GO term: positive regulation of intermediate filament depolymerization
Any process that activates or increases the frequency, rate or extent of intermediate filament depolymerization.
Identifier: GO:0030844
Synonyms: up regulation of intermediate filament depolymerization; up-regulation of intermediate filament depolymerization; upregulation of intermediate filament depolymerization
Parent terms: is a regulation of intermediate filament depolymerization; is a positive regulation of cytoskeleton organization; is a positive regulation of protein depolymerization
Regulates: positively regulates intermediate filament depolymerization
